Disease: Dysostoses
Species: Homo sapiens
Database: DisGeNET, all sources
UMLS: C0013393
Class: Disease or Syndrome

Score 0.3 or more (1):
- ACTB (actin beta)

Score 0.1 to 0.3 (1):
KIF3A

Score below 0.1, mostly text-mined (14):
MESP2 ALX3 BGLAP EVC FGFR2 GLB1 LFNG OTX2 PDE4D EFTUD2 SF3B4 DLL3 HES7 EVC2
